Organism: Mus musculus
Source: miEAA, NPInter mature

microRNAs (6):
mmu-miR-1193-3p, mmu-miR-194-5p, mmu-miR-302b-3p, mmu-miR-302c-3p, mmu-miR-302d-3p, mmu-miR-590-5p

microRNA set: AC093317.1
